# XMD11-50

Organism: Homo sapiens
Source: Harmonizome dataset LINCS KinomeScan Kinase Inhibitor Targets
Set type: small molecule
Association: kinase-small molecule associations by percent inhibition of kinase by small molecule
Measurement: chemical bioactivity

Genes (8):
MAPK7, DCLK2, PLK1, MKNK2, AURKA, TNK1, DCLK1, STK33
